Organism: Mus musculus
Source: Gene Ontology annotations
Aspect: cellular component
Evidence codes: IBA biological aspect of ancestor; IEA electronic annotation; ISO sequence orthology; TAS traceable author statement

Genes annotated directly (3):
- Csnk2a2: part of, TAS PMID:9503019; IBA
- Csnk2b: part of, IEA; IBA; ISO
- Csnk2a1: part of, TAS PMID:12432063; IBA; ISO

GO term: protein kinase CK2 complex
A protein complex that possesses protein serine/threonine kinase activity, and contains two catalytic alpha subunits and two regulatory beta subunits. Protein kinase CK2 complexes are found in nearly every subcellular compartment, and can phosphorylate many protein substrates in addition to casein.
Identifier: GO:0005956
Synonyms: casein kinase II complex
Parent terms: is a intracellular protein-containing complex; is a serine/threonine protein kinase complex
